Organism: Mus musculus
Source: miEAA, miRPathDB GO Biological process mature

microRNAs (12):
- mmu-miR-135a-5p
- mmu-miR-135b-5p
- mmu-miR-23a-3p
- mmu-miR-23b-3p
- mmu-miR-34a-5p
- mmu-miR-34c-5p
- mmu-miR-449a-5p
- mmu-miR-449b
- mmu-miR-449c-5p
- mmu-miR-511-5p
- mmu-miR-532-5p
- mmu-miR-582-5p

microRNA set: erythrocyte development
